Organism: Homo sapiens
Source: Enrichr library Virus-Host PPI P-HIPSTer 2020
Set type: human proteins that interact, or are predicted to interact, with a virus or viral protein
Resource: http://phipster.org/

Genes (30):
PEX3, BAG3, SUMO2, CUL3, YWHAQ, ATP1B1, EZR, HSPA4, ACTN4, NPM1, TRIB3, CD8A, CDK2, HBM, ESR1, SKP1, EGFR, ACTN1, CTNNB1, MSN, CUL1, BRCA1, ATM, UBC, APP,
RB1, TP53, GRB2, STAT3, RBL2

Gene list: Coxsackievirus A6 3D protein
